Organism: Drosophila melanogaster
Source: Gene Ontology annotations
Aspect: biological process
Evidence codes: IBA biological aspect of ancestor; IEA electronic annotation; ISS sequence or structural similarity

Genes annotated directly (4):
- Prp6 (pre-mRNA processing factor 6): involved in, IBA
- CG12320 (uncharacterized protein): involved in, ISS
- holn1 (hole-in-one): involved in, IBA
- CG6674 (uncharacterized protein): involved in, IBA

Genes annotated directly: involved in, IEA (16):
snRNA:U5:14B, snRNA:U4atac, snRNA:U5:63BC, snRNA:U6:96Aa, snRNA:U6atac, snRNA:U5:38ABb, Prp31, snRNA:U5:34A, snRNA:U5:23D, snRNA:U4:38AB, snRNA:U4:25F, snRNA:U6:96Ac, snRNA:U6:96Ab, snRNA:U5:38ABa, snRNA:U5:35D, snRNA:U4:39B

GO term: spliceosomal tri-snRNP complex assembly
The formation of a tri-snRNP complex containing U4 and U6 (or U4atac and U6atac) snRNAs and U5 snRNAs and associated proteins. This includes reannealing of U4 and U6 (or U4atac and U6atac) snRNAs released from previous rounds of splicing to reform the U4/U6 snRNP (or U4atac/U6atac snRNP) as well as the subsequent association of the U5 snRNP with the U4/U6 snRNP (or U4atac/U6atac snRNP) to form a tri-snRNP that is ready to reassemble into another spliceosome complex.
Identifier: GO:0000244
Synonyms: assembly of spliceosomal tri-snRNP; spliceosomal tri-snRNP assembly
Parent terms: is a spliceosomal snRNP assembly
